# PMC6080909-JEM 20171312 TableS1.xlsx-Each THP1 Pulldown Expt Targets-Unnamed 1 GLI2

Organism: Homo sapiens
Source: Enrichr library Rummagene transcription factors
Set type: gene sets mined from supplementary tables of open-access papers
Resource: https://rummagene.com/

Genes (447):
AAK1, AASDHPPT, ABCD3, ABCF1, ABCF3, ABHD10, ABHD14A, ABHD5, ACAD8, ACSS2, ACTR8, AKAP12, AKIP1, AKR1C1, AKR1C2, AKR1C3, AKR1C4, AKR1E2, ALG3, ALG5, AMN1, ANAPC10, ANAPC5, ANXA1, AP3M2,
APBA2, ARHGAP10, ARL15, ARL8A, ARMH3, ARRDC4, ATAD1, ATP5F1C, ATXN7L1, AVL9, B3GNT5, BBS4, BCAP31, BCL2A1, BMAL1, BRAF, BRWD1, C2CD3, C3AR1, CALML4, CANX, CAP2, CAPNS1, CAPNS2, CAV1,
CCDC59, CCDC88C, CCL20, CCNA1, CD247, CD69, CDK12, CDK14, CDK7, CDKN1B, CEACAM21, CELF2, CENPH, CMKLR1, CNPPD1, COG5, COIL, COQ10B, COX10, CPSF7, CRLF3, CSNK1G3, CTNS, CYBRD1, CYTH4,
DCAF8L1, DCAF8L2, DCAKD, DCP1B, DDHD2, DDX5, DENND1B, DICER1, DNA2, DNAJA2, DND1, DPH5, DPP8, DPY19L4, DTD2, DTNA, EEF1A1, EEF1A1P5, EFNA5, EIF2AK4, EIF3D, EIF4G2, ELOF1, ELOVL7, ELP2,
ENOX2, ENTPD4, EPC2, EPHA7, ERCC6L2, ERI2, ETNK1, EXOC1, EXT1, F3, FABP4, FAM117B, FAM222B, FAR2, FASTKD5, FBXO11, FBXO38, FBXO42, FGGY, FKBP7, FNTA, FRYL, FUNDC2, FUT8, GALK2,
GALNT12, GATC, GBP1, GBP2, GBP3, GBP5, GDI2, GDPGP1, GEM, GGNBP2, GID4, GIMAP6, GINS4, GMNN, GNAI2, GPR137B, GPR84, GSAP, GSPT1, GTPBP8, H2AC7, HMGCR, HMGCS1, HMOX1, HNRNPA1,
HNRNPA1L2, HNRNPA1L3, HNRNPC, HNRNPCL1, HNRNPCL2, HNRNPCL4, HNRNPD, HNRNPM, HOXA1, HOXA7, HP, HPR, HUS1B, IFIT3, IFT57, IK, IKZF1, IKZF5, IL18, IL7R, ILF2, INTS3, IPMK, IPO8, IRAK1BP1,
ITGA5, JAGN1, JAM3, JTB, JUN, KARS1, KAT6B, KAT7, KBTBD4, KCNJ2, KCNN2, KIF23, KIFBP, KMO, LACC1, LAMP3, LANCL1, LCMT1, LEPROTL1, LPAR3, LPCAT3, LPXN, LRP6, LRPAP1, LRRC57,
LRRFIP1, LY6G5C, LYSMD3, MAP2K6, MARCHF5, MDM4, MED18, MFN1, MIDEAS, MINDY2, MLF1, MNAT1, MPC1, MPHOSPH8, MREG, MRPL39, MS4A4A, MS4A4E, MSX2, MTF1, MTMR1, MTRF1, MXD1, NARS1, NAT10,
NBEAL1, NCF2, NDUFAF5, NEK1, NEMP2, NF1, NLGN4X, NLGN4Y, NOM1, NONO, NOPCHAP1, NPL, NPM1, NR2C2AP, NT5C3A, NUBPL, NUDT15, NUDT2, NUDT7, NUP35, NUP43, NUP54, NUPR1, OSBPL3, OTUD3,
OXCT1, PAPOLG, PARVG, PAX9, PCDHB6, PCNX1, PDE6D, PDE7A, PDE7B, PDGFA, PDP2, PECR, PEX12, PEX2, PHACTR4, PHC2, PHF21A, PIGY, PIP4K2A, PIP5K1A, PIR, PKP4, PLAGL2, PLK2, PM20D2,
PMP22, POLA1, POLR1B, POLR1E, POU2F1, PPIL3, PPP1R11, PPP3CC, PRDM1, PRDM2, PRELID2, PRPF8, PSMD10, PTBP2, PTGR1, PTGS1, R3HDM1, RAB11FIP2, RAB23, RAB29, RAB9A, RABEP1, RAD51B, RALB, RASL11A,
RBM18, RBM22, RBM26, RCHY1, RDH10, REEP3, RIBC2, RIC1, RIDA, RIOK2, RNF121, RNF217, RNF24, RNPS1, RPL11, RPL17, RPL19, RPL22L1, RPL4, RPP30, RPP38, RPRD2, RPS13, RPS25, RPS27A,
RPS5, RPUSD4, RRAGC, RRAGD, RRN3, RRN3P2, RTCB, RXYLT1, S100A2, SART1, SART3, SAV1, SC5D, SCO1, SDHD, SEC22A, SEC23A, SEC23IP, SECISBP2, SEMA3A, SEPSECS, SESN1, SETDB2, SIGLEC10, SIGLEC11,
SIGLEC16, SIMC1, SLAIN1, SLC12A4, SLC25A36, SLC26A2, SLC46A3, SLC61A1, SLC9A6, SMIM20, SMNDC1, SMPD1, SMPD2, SNX24, SNX32, SNX9, SPATA45, SPATS2, SPIDR, SPRYD4, SPTSSA, SRP14, STARD7, STEEP1, STRBP,
SYMPK, TAF5L, TAP2, TARDBP, TBC1D22B, TBPL1, TBX20, TEX10, TFAM, TFDP2, THBS1, THRA, TINF2, TMEM120B, TMEM168, TMEM175, TMEM184C, TMEM216, TMSB15A, TMTC3, TMX2, TNFSF13B, TP53BP1, TRAF2, TRAPPC6B,
TRIB1, TRIM13, TRIM59, TRMT10C, TRUB1, TSPAN31, TSPYL1, TSPYL5, TSPYL6, TTC17, TTC39B, TTLL4, TTPAL, TUBB2B, TXLNG, TYRO3, UBA7, UBE2H, UBE2W, UBXN2A, UGT2A2, URB2, WDR25, WDR5B, WDR75,
WDR77, WDR82, WIPF1, YEATS4, YY1, ZCCHC14, ZCCHC9, ZFP3, ZFX, ZKSCAN3, ZKSCAN4, ZKSCAN5, ZNF136, ZNF146, ZNF25, ZNF366, ZNF777, ZNF780A, ZNF780B, ZNF791, ZNHIT6, ZPR1

Study: PMC6080909
